surface epithelium of ovary
Mus musculus, Alliance of Genome Resources curated wild-type expression

Identifier: EMAPA:17963
Parent terms: is a female reproductive system epithelium; part of ovary
Aspect: anatomical structure

Genes expressed here (41):
- Amer1 (APC membrane recruitment 1): (TS22, RNA in situ) PMID:20503382
- Ano1 (anoctamin 1, calcium activated chloride channel): (TS23, RNA in situ)
- Arid3a (AT-rich interaction domain 3A): (TS28, RNA in situ)
- Arl13b (ADP-ribosylation factor-like 13B): (TS21, immunohistochemistry) PMID:25224227
- Bacc1 (BPTF associated chromatin complex component 1): (TS21, RNA in situ)
- Bmp2 (bone morphogenetic protein 2): (TS26, immunohistochemistry) PMID:35639639
- Bnc1 (basonuclin zinc finger protein 1): (TS27, immunohistochemistry) PMID:26923665; (TS28, immunohistochemistry) PMID:26923665
- Bnc2 (basonuclin zinc finger protein 2): (TS28, immunohistochemistry) PMID:26923665; (TS27, immunohistochemistry) PMID:26923665
- Ccne2 (cyclin E2): (TS21, RNA in situ)
- Cdh3 (cadherin 3): (TS22, immunohistochemistry) PMID:8955792; (TS20, immunohistochemistry) PMID:8955792
- Cdh4 (cadherin 4): (TS23, RNA in situ)
- Cdkn1c (cyclin dependent kinase inhibitor 1C): (TS28, RNA in situ) PMID:15888726
- Col5a2 (collagen, type V, alpha 2): (TS20, RNA in situ)
- Crim1 (cysteine rich transmembrane BMP regulator 1): (TS28, knock-in reporter) PMID:17106887
- Cyp51 (cytochrome P450, family 51): (TS20, RNA in situ)
- Foxl2 (forkhead box L2): (TS21, immunohistochemistry) PMID:25224227
- Gata4 (GATA binding protein 4): (TS22, RNA in situ) PMID:8455608; (TS28, RNA in situ) PMID:9231805
- Gata6 (GATA binding protein 6): (TS28, RNA in situ) PMID:9231805
- Gja1 (gap junction protein, alpha 1): (TS23, RNA in situ)
- Hoxd1 (homeobox D1): (TS22, RNA in situ) PMID:11731253
- Igfbp2 (insulin-like growth factor binding protein 2): (TS21, RNA in situ)
- Irx3 (Iroquois related homeobox 3): (TS21, RNA in situ) PMID:22844512
- Lgals7 (lectin, galactose binding, soluble 7): (TS22, RNA in situ) PMID:10410902
- Limk2 (LIM domain kinase 2): (TS28, immunohistochemistry) PMID:16399995
- Lrrn4 (leucine rich repeat neuronal 4): (TS21, RNA in situ)
- Lypd6 (LY6/PLAUR domain containing 6): (TS20, RNA in situ) PMID:22844512
- Macrod2 (mono-ADP ribosylhydrolase 2): (TS21, RNA in situ)
- Meg3 (maternally expressed 3): (TS21, RNA in situ)
- Mmp2 (matrix metallopeptidase 2): (TS21, RNA in situ) PMID:11880357
- Ndufa11 (NADH:ubiquinone oxidoreductase subunit A11): (TS21, RNA in situ)
- Plagl1 (pleiomorphic adenoma gene-like 1): (TS28, RNA in situ) PMID:15888726
- Rbms2 (RNA binding motif, single stranded interacting protein 2): (TS20, RNA in situ)
- Rspo1 (R-spondin 1): (TS21, RNA in situ) PMID:22844512
- Sbspon (somatomedin B and thrombospondin, type 1 domain containing): (TS21, RNA in situ)
- Sfrp2 (secreted frizzled-related protein 2): (TS21, RNA in situ) PMID:16700072; (TS22, RNA in situ) PMID:16700072
- Snai1 (snail family zinc finger 1): (TS27, immunohistochemistry) PMID:25092544; (TS28, immunohistochemistry) PMID:25092544
- Snai2 (snail family zinc finger 2): (TS28, immunohistochemistry) PMID:25092544; (TS27, immunohistochemistry) PMID:25092544
- Tgm5 (transglutaminase 5): (TS21, RNA in situ)
- Tmem147 (transmembrane protein 147): (TS21, RNA in situ)
- Tspo (translocator protein): (TS28, immunohistochemistry) PMID:24040265
- Wt1 (WT1 transcription factor): (TS23, RNA in situ) PMID:8117616; (TS28, RNA in situ); 1 more
